Phenotype: increased protein localization to cell surface
Species: Schizosaccharomyces pombe
Database: PomBase single-locus phenotype annotations
Description: A cell phenotype observed in the vegetative growth phase of the life cycle in which the localization of a protein to the cell surface is increased. The cell surface refers to the external part of the cell wall and/or plasma membrane.
Identifier: FYPO:0005173
Synonyms: increased protein localisation to cell surface; increased protein localization to cell surface during vegetative growth
Parent terms: is a abnormal protein localization to cell surface
Child terms with annotated genes: increased protein localization to cell surface during cellular response to salt stress (1)

Genes whose perturbation gives this phenotype (2):
- cap1 (adenylyl cyclase-associated protein Cap1): cap1delta (deletion, microscopy) PMID:26542710
- pub1 (HECT-type ubiquitin-protein ligase E3 Pub1): pub1delta (deletion, microscopy) PMID:26536126

Further genes annotated to more specific terms (1):
stt4
